hyperekplexia 2
Mus musculus, Alliance of Genome Resources disease annotations

A hyperekplexia that has material basis in compound heterozygous or homozygous mutation in the GLRB gene on chromosome 4q32.

Identifier: DOID:0060697
Synonyms: GLRB-RELATED CONDITION; HKPX2
Parent terms: is a autosomal recessive disease; is a hyperekplexia
Evidence codes: IEA electronic annotation; TAS traceable author statement

Associated genes (1):
- Glrb (glycine receptor, beta subunit): implicated, TAS (Glrb<spa>) PMID:8733750 | implicated via orthology, IEA based on GLRB (Hsa)
